Organism: Caenorhabditis elegans
Source: Alliance of Genome Resources disease annotations
Evidence codes: IEA electronic annotation

Associated genes (1):
- osm-1 (Intraflagellar transport protein osm-1): implicated via orthology, IEA based on IFT172 (Hsa)

Disease: short-rib thoracic dysplasia 10 with or without polydactyly
An asphyxiating thoracic dystrophy that has material basis in homozygous or compound heterozygous mutation in the IFT172 gene on chromosome 2p23.
Identifier: DOID:0110091
Synonyms: SRTD10
Parent terms: is a asphyxiating thoracic dystrophy; is a autosomal recessive disease
